# SW480

Organism: Homo sapiens
Source: Harmonizome dataset CCLE Cell Line Gene Expression Profiles
Set type: cell line
Association: gene-cell line associations by differential expression of gene across cell lines
Measurement: gene expression by microarray

High expression (418):
LOC100506470, DNAH3, NSMF, LINC02961, CRYGN, MRPS22, SPATA31F2P, ATP6V1D, HOXB-AS3, GLIPR1L1, MOS, ISCA2, KCNJ5, BCL2L15, ULK4, NFE2L3, SLC41A3, RBP1, NDUFA12, PSG11, KRT71, MTLN, PPP1R2, DOCK9, OR7A17,
REG3G, KRT74, LHX6, PDZD11, TPRKB, SFRP5, TUSC2, KIZ, FGF3, LOC100507480, TOMM5, PASD1, MIP, WBP4, SLC2A1, GGN, LOC284023, DUS4L, POP7, GRIN3B, TMEM60, CCDC70, MC3R, PPEF2, CTDSPL,
GJA10, MRPL58, SLC30A2, MOSPD1, SUN5, TREML2, ADRA2C, ADAMTS8, ASB4, EDAR, OR7C1, COA8, VSTM1, ETV3, KRT23, EXOSC8, DNAJC2, PTRHD1, MRPS17, UTS2R, HOXB7, EMC6, GPALPP1, DBF4, POC1B,
LOC100506403, WFIKKN2, ADAM18, KIF9, NPHS1, LOC100506236, RBP3, DEFA5, FGF19, TKTL1, CKMT2, UQCC5, FLJ40288, FGF6, KPLCE, P2RX2, CNPY2, FAS-AS1, LOC284294, SSTR5, TEFM, WNT6, CDKN2A-AS1, IFNA10, PRF1,
KCNJ10, RNF126P1, SPC25, GLRX5, ZNF35, SEPTIN4, TMEM216, NGFR, DEFA4, HAO1, TGM4, LOC100134368, CST5, PDX1, LOC284661, STRA6, IQCF5, PTPRN2, MED31, NPM2, RGS9, MED21, BUD31, SKA3, TXNDC17,
DAOA-AS1, MSX1, UTP14A, RFT1, SERPINA2, OR3A3, FASLG, LOC100128554, ITPKA, C9orf43, ARHGAP19-SLIT1, ATG101, LOC100128176, RAD51C, MRPL57, SLC25A26, MAP7D2, LOC100506319, KRTAP3-1, LYRM1, UXT, SOHLH1, CABP2, ORC5, OXR1,
CDKN3, UQCC3, NKAIN3, CEBPZ, SELENOH, THG1L, SS18L2, GLI3, HOXB8, CNPY1, PPP3R2, RLBP1, BCAP29, H2BC6, CHST13, POC1A, ZNF503-AS1, DHRS7B, LOC171391, LOC441025, SPATA3, TACR3, ABHD6, CKS2, DCUN1D1,
KRTAP2-2, AFM, SWI5, LOC100507562, TMEM239, CCT8L2, KCND3, SPEF1, CIDEA, DYNLT2B, RPA3, COA5, LOC100130815, MYL11, SIVA1, TPSD1, SYS1, RNF167, CCNQ, IL10, PLA2G7, LOC100506489, UCHL3, NT5DC4, CALHM3,
ABHD12B, TOGARAM2, USP16, NHEG1, VENTXP1, CADM4, RBMXL2, MTNR1B, INPP5K, SPOUT1, NXT1, KLHL18, UCP1, OXGR1, LOC100506289, PAX1, PRSS33, LOC100506571, APOBEC3D, S100A3, CCDC134, SLC13A2, KIAA1755, MTERF1, PSMD6,
PTS, SLC22A24, SEM1, HGC6.3, HMGB3P1, ARMC10, ZNF816, CNGB3, TPD52L3, KCNQ1DN, ORC4, EDN3, SAAL1, IFT22, ZP2, XPA, LINC00475, MRPL11, BTD, NDUFAF8, C2orf80, RNF181, LTB4R2, ASPG, MORN5,
NAGS, KCNK9, STOX1, ANKRD1, IGHV3-7, H4C13, AURKAIP1, CGREF1, OR5L2, PLP2, STAG3L4, NAPG, NDUFB3, CLEC4G, FCN2, TNFRSF1B, ZSCAN21, NUDT15, MRPL1, SLC10A1, SLC2A3, LY6G6D, EFCAB11, LOC339568, PCDHGC5,
HSPH1, PRDM10-DT, TRPV5, APEX2, F11, IL17RD, CLP1, DNTTIP1, TMEM95, FKBP6, TSNARE1, IQCF6, COPS6, B3GLCT, MRPL17, SEBOX, TAT, POMP, VWA7, PPM1N, SLC48A1, FHL5, APCDD1, ZNF717, PPFIBP1,
FETUB, WNT8B, ACTRT3, FIS1, HSF5, IL5, NUDT22, FGF20, UVRAG-DT, CCDC116, LOC149373, LOC440981, PTTG3P, PDC, LINC00304, ATXN7L1, CCDC54, SLC7A4, S100A5, ABCG8, ERVMER34-1, PRR35, CHRNB3, NPHP1, GZMB,
PCBP1-AS1, METTL9, GJD4, SCN7A, HEMK2, AKNAD1, KNG1, SP5, ABCC12, BTBD16, COQ8B, CIMIP2C, LOC100499194, ITGB5, TAS2R40, PIH1D2, PRAMEF11, UBXN10, PPP4R2, PGC, SERPINF2, FGD5, ALG5, COPS3, ANXA2,
CCDC12, ZMAT2, PDCD2L, MEIG1, ATPSCKMT, RTP1, MYH7B, HOXB5, MYF5, COA1, ELP6, GPR45, MRPL36, PIRT, AGPAT2, CRYBB3, RDH12, HOXC12, PTRH2, MRM1, DERL2, COX14, LENG1, PPME1, BLOC1S1,
KCNC2, CLPS, C10orf62, LOC286359, C11ORF48, SAA3P, DNAH12, H2BC12, EIF5A2, INSRR, CHLSN, TSLIG2, FLJ30679, GZMH, F13A1, UQCRQ, CLDND2, NTSR1, CCDC57, PDCD5, SUGT1, MRPL47, FOXR1, IL22RA2, DPM1,
SERPINA10, TXNDC9, KRTAP4-5, STOML2, KCNK16, NKD1, PTTG1, TMEM45B, HLA-F-AS1, LIMS1, RDM1, TTK, TERB2, LYZL4, CAMK2A, POLE4, SIRAL1, NUP37

Low expression (114):
OR4D1, ASPN, SETD5, SLC23A3, FAM13A-AS1, SLC51B, MARF1, PDP2, LARP4B, ATXN2, LOC100131564, CRIPAK, TMED3, YY1AP1, LRP5L, ABL1, RCOR3, HECTD4, ATXN7L3B, IFT122, MYSM1, SNORA72, MTMR12, ANKRD17, ZNF585B,
ZNF37BP, PRCC, GOLPH3, CBLB, GOLGA3, ZSCAN30, CDC42SE1, CSAD, INTS3, FOXP1-IT1, IRF9, HMGCS1, TAF11, PCAT6, RTL8A, GORAB, ZHX1, LOC100507557, ZNF333, STAR, PITPNM2, ARNT, MORF4L1, MDM4, DYRK2,
ULK1, MNT, TTC5, MIA3, PPP1R12B, GATAD2B, PRDX5, ASH1L, TMEM178A, SYT8, ADAMTS6, WSB1, AGO2, CLCN6, DENND4B, UBR5, LOC400940, SZT2, LRSAM1, SIN3B, LCA5L, MON2, BICRAL, LY6G5B, SCN2A,
HLTF, EPG5, ZNF264, ADAR, PUDP, MPPE1, SETDB1, ELMOD1, ZNF668, USP30, BRD4, SLC25A44, GCN1, INSIG1, TNRC6B, LURAP1L, AFG2A, MGRN1, KIFAP3, SPCS2, PI4KB, UBE2R2, CHD3, EID3, CAMKK2,
RPTOR, MAVS, VPS28, SENP7, DCAF8, SOS1, PNRC1, SLC38A11, PIKFYVE, ARID1A, NFATC2IP, FIMP1, FAM182B, TULP4
